GO Biological Process Annotations 2023
Organism: Homo sapiens
Source: Harmonizome
curated annotations of genes with biological processes

## relaxation of skeletal muscle
A process in which the extent of skeletal muscle tissue contraction is reduced. Muscle relaxation involves the removal of calcium from the cytoplasm to the sarcoplasmic reticulum lumen through the action of Ca2+ ATPases. (Gene Ontology, GO_0090076)
Genes: ATP2A1, KBTBD13, KCNJ2

## pyridine-containing compound catabolic process
The chemical reactions and pathways resulting in the breakdown of a pyridine-containing compound, i.e. any compound that contains pyridine or a formal derivative thereof. (Gene Ontology, GO_0072526)
Genes: QPRT

## lysobisphosphatidic acid metabolic process
The chemical reactions and pathways involving a lysobisphosphatidic acid. A lysobisphosphatidic acid is a lysophosphatidic acid having the unusual property of a phosphodiester moiety linked to positions sn-1 and sn1' of glycerol; and two additional fatty acids esterified to the glycerol head group. (Gene Ontology, GO_2001311)
Genes: ABHD6, ACP6

## regulation of SREBP signaling pathway
Any process that modulates the frequency, rate or extent of the SREBP signaling pathway. (Gene Ontology, GO_2000638)
Genes: AMFR, SPRING1, FBXW7, ZBTB7B

## regulation of protein import
Genes: ARHGEF5, HSPA8

## nodal signaling pathway
A series of molecular signals initiated by the binding of a nodal protein to an activin receptor on the surface of a target cell, and ending with regulation of a downstream cellular process, e.g. transcription. (Gene Ontology, GO_0038092)
Genes: ACVR1B, ACVR1C, CFC1, SMAD2, SMAD3

## anterior commissure morphogenesis
Generation of a long process of a CNS neuron, that carries efferent (outgoing) action potentials from the cell body in one half of the cerebral cortex towards target cells in the contralateral half. This axonal process is a member of those that make up the anterior commissure, a small midline fiber tract that lies at the anterior end of the corpus callosum. (Gene Ontology, GO_0021960)
Genes: NFIB, TSKU

## bone cell development
The process whose specific outcome is the progression of a bone cell over time, from initial commitment of the cell to a specific fate, to the fully functional differentiated cell. (Gene Ontology, GO_0098751)
Genes: ANXA2, ATP6AP1, FOXP1, SRC

## membrane hyperpolarization
The process in which membrane potential changes in the hyperpolarizing direction from the resting potential, usually from negative to more negative. (Gene Ontology, GO_0060081)
Genes: CFTR, KCNA5, KCTD7, SLC26A3

## astrocyte cell migration
The orderly movement of an astrocyte, a class of large neuroglial (macroglial) cells in the central nervous system, the largest and most numerous neuroglial cells in the brain and spinal cord. (Gene Ontology, GO_0043615)
Genes: CCL2, CCL3

## negative regulation of collagen catabolic process
Any process that decreases the rate, frequency or extent of collagen catabolism. Collagen catabolism is the proteolytic chemical reactions and pathways resulting in the breakdown of collagen in the extracellular matrix. (Gene Ontology, GO_0010711)
Genes: CST3

## immunoglobulin V(D)J recombination
The process in which immunoglobulin gene segments are recombined within a single locus utilizing the conserved heptamer and nonomer recombination signal sequences (RSS). For immunoglobulin heavy chains V, D, and J gene segments are joined, and for immunoglobulin light chains V and J gene segments are joined. (Gene Ontology, GO_0033152)
Genes: CYREN, LIG4, NHEJ1, PRKDC, TCF3, XRCC4

## cell migration involved in gastrulation
The migration of individual cells within the blastocyst to help establish the multi-layered body plan of the organism (gastrulation). For example, the migration of cells from the surface to the interior of the embryo (ingression). (Gene Ontology, GO_0042074)
Genes: APELA, CER1, CRB2, GPC3, MEGF8

## cell wall mannoprotein biosynthetic process
Genes: GMPPB

## response to diamide
Genes: DAXX, HSF1

## blood coagulation, common pathway
A protein activation cascade that contributes to blood coagulation and consists of events leading from the formation of activated factor X to the formation of active thrombin, the cleavage of fibrinogen by thrombin, and the formation of cleaved fibrin into a stable multimeric, cross-linked complex. (Gene Ontology, GO_0072377)
Genes: FGA, THBD

## pericyte cell differentiation
Genes: SPI1

## protoporphyrinogen IX biosynthetic process
The chemical reactions and pathways resulting in the formation of protoporphyrinogen IX. (Gene Ontology, GO_0006782)
Genes: CPOX

## branchiomotor neuron axon guidance
The process in which a branchiomotor neuron growth cone is directed to a specific target site. Branchiomotor neurons are located in the hindbrain and innervate branchial arch-derived muscles that control jaw movements, facial expression, the larynx, and the pharynx. (Gene Ontology, GO_0021785)
Genes: PLXNA3

## heparin catabolic process
Genes: IDUA

## negative regulation of dermatome development
Any process that decreases the rate, frequency, or extent of the progression of the dermatome over time, from its initial formation to the mature structure. The dermatome is the portion of a somite that will form skin. (Gene Ontology, GO_0061185)
Genes: SFRP2

## metanephric glomerular mesangial cell development
The process whose specific outcome is the progression of a glomerular mesangial cell in the metanephros over time, from its formation to the mature structure. (Gene Ontology, GO_0072255)
Genes: PDGFB

## mesodermal cell fate commitment
The cell differentiation process that results in commitment of a cell to become part of the mesoderm. (Gene Ontology, GO_0001710)
Genes: EYA2, HOXA11, KLF4, PAX2, SIX2, TRIM15

## pulmonary vein morphogenesis
The process in which the anatomical structure of the pulmonary venous blood vessels are generated and organized. Pulmonary veins are blood vessels that transport blood from the lungs to the heart. (Gene Ontology, GO_0060577)
Genes: TBX20

## ureter maturation
A developmental process, independent of morphogenetic (shape) change, that is required for the ureter to attain its fully functional state. The ureter is a muscular tube that transports urine from the kidney to the urinary bladder or from the Malpighian tubule to the hindgut. (Gene Ontology, GO_0035799)
Genes: PAX2

## negative regulation of leukocyte differentiation
Any process that stops, prevents or reduces the frequency, rate or extent of leukocyte differentiation. (Gene Ontology, GO_1902106)
Genes: FCGR2B, HLA-G, LILRB1, TMEM176B

## pentitol catabolic process
The chemical reactions and pathways resulting in the breakdown of pentitols, any alditol with a chain of five carbon atoms in the molecule. (Gene Ontology, GO_0019527)
Genes: SORD

## T cell receptor V(D)J recombination
The process in which T cell receptor V, D, and J, or V and J gene segments, depending on the specific locus, are recombined within a single locus utilizing the conserved heptamer and nonomer recombination signal sequences (RSS). (Gene Ontology, GO_0033153)
Genes: LIG4

## xenobiotic transport across blood-brain barrier
Genes: ABCB1, ABCC1, ABCC2, ABCG2, SLC22A1, SLC22A2

## positive regulation of feeding behavior
Any process that activates or increases the frequency, rate or extent of feeding behavior. (Gene Ontology, GO_2000253)
Genes: AGRP, CFAP20, INSL5, NR4A3, SGIP1

